Organism: Homo sapiens
Source: ChEA3 tissue library, muscle
Content: genes co-expressed with the factor in samples of this tissue

Co-expressed genes (300):
BIRC6, UBR5, ZNF805, ZNF407, ZBED6, RNF169, USP34, BRWD1, VPS13C, DENND4A, AC092881.1, ATAD2B, MKLN1, GPATCH2L, INO80D, RBM15, DMXL1, RP11-176H8.1, ARHGEF12, RALGAPA1, SMG1P3, WDFY3, SPG11, RP11-274B21.1, MYO9A,
GDAP2, PCNX1, ZBTB20, SMG1P1, ZNF451, RICTOR, MDN1, CRYBG3, NBEAL1, PPP6R3, BRAF, GAPVD1, ZNF782, HMBOX1, GPR18, ZNF587B, WDR7, ALMS1, ZNF417, MDM4, PCDHGB8P, MED13, MGA, VCPIP1, RRP8,
ARFGEF1, ASH1L, HOOK3, BAZ2B, TMEM33, CEP192, LNPEP, AC003989.4, ZNF264, THADA, SMG1P5, TAS2R30, LONP2, CHD9, SYNE1, SMG1, SMG1P4, MAP3K2, PHC3, RIF1, ZNF236, PCDHGA8, PIKFYVE, KMT2C, UBR1,
RC3H1, POMK, VPS13D, ERCC6L2, RAPGEF6, CPLANE1, FNIP1, OTULIN, SENP5, MLH3, PRELID1P3, ZBTB37, ZNF573, SPAG9, ATG2B, CEP350, ETF1P2, KCNRG, PCDHGB9P, ANKRD36, HELZ, TAF1, RANBP2, AGO3, SETX,
PCF11, DOP1A, INVS, RP11-214J9.1, BLTP1, SLC60A2, HYCC2, LCOR, ARIH1, TAC4, N4BP2L2, RP11-351O1.4, MON2, ELK4, FANCC, ZNF644, RAB11FIP1P1, RP11-479F13.1, SCAF8, ANKRD36C, ZFX, NAA25, ANKRD17, LRRTM2, ANKRD12,
DYRK1A, MED13L, SPATA31G1, TULP4, ZNF543, CDK13, KAT6A, KANSL1L, SNRPGP18, ZNF141, EXOSC6, RELL1, TNRC6B, ZNF808, TET2, ZNF814, CLOCK, NBAS, ZNF484, AKAP9, ARHGAP5, CEP85L, DST, NOL9, PHIP,
BDP1, XRN1, NHLRC2, ELF2, DENND4C, RP11-454F8.2, MTR, ZNF772, NUFIP2, ARHGAP10, TOR1AIP2, HIPK3, RP11-491H9.3, BRD10, RP11-9J18.1, USP32, PIAS2, TAS2R64P, BMP2KL, PHB1P12, RP11-211A18.2, APC, DOCK4, AC002543.2, ZNF81,
MYCBP2, TCP11L2, ATXN7, CACUL1, ZNF780B, ZNF800, RP11-2H8.4, GAN, DMD, RP11-157K17.5, ZNF283, RP11-687F6.4, ZNF548, AC121251.1, CENPC, KDM4C, SETD2, ZNF442, ZNF638, CAMSAP2, SENP6, SNX13, DNHD1, ATM, RTTN,
ANKAR, TASOR2, RNF19A, LRIG2, VPS13A, ERBIN, SMAD4, MKRN5P, RBM22P4, RP11-420A21.1, RP11-767L7.2, HERC1, UBN2, MAP3K4, USP31, HECTD1, ITPR2, NPAT, ADAM20, RP11-430C7.2, RP11-63K6.1, RP11-1023L17.1, TRPM7, NF1, PDE4D,
MPV17L, RALGAPA1P1, RP11-17E4.1, ZNF91, GS1-124K5.2, LRP6, RP11-508N12.3, NRIP1, ZNF121, ROCK2, KANSL1, TMEM14EP, VPS13B, HIVEP2, ZNF510, NCOR1, ZNF44, ZNF148, CDKAL1, UBR2, AC016549.1, AP3B2, DICER1, AKAP13, CTD-2381F24.1,
RP11-437B10.1, GIGYF2, CPEB4, RALGAPA2, ACOX1, PLEKHA3, NEK4, KRT18P31, FTH1P24, TTBK2, RP11-474L11.5, DDX6, RP11-1029M24.4, RP3-453I5.2, RP11-506H20.2, RP11-397P13.6, ARFGEF2, RP11-15J10.8, CHD2, ZNF292, TRIP12, SUZ12P1, PLEKHM3, RP11-3K24.3, ZNF552,
PSMD10P1, AHCTF1, INTS6, RP11-252A24.2, KDM5A, RP11-315D13.1, CRLF3, FGD4, PCDHGA9, NDUFA3P2, KIAA0825, MLANA, AFG2A, INPP5B, VPS8, RP11-211A18.1, ZNF652, RLF, RPL29P14, AMOTL1, LYST, TSPYL6, RP11-571F15.2, KMT2E, RLIM

Transcription factor: ZNF460 (zinc finger protein 460)
